Organism: Mus musculus
Source: MSigDB 2026.2.Mm, GO biological process

Members (65):
- Ptpmt1 (protein tyrosine phosphatase, mitochondrial 1)
- Mup1 (major urinary protein 1)
- Fam3d (FAM3 metabolism regulating signaling molecule D)
- Crhr2 (corticotropin releasing hormone receptor 2)
- Pde3b (phosphodiesterase 3B, cGMP-inhibited)
- Pim3 (Pim3, proto-oncogene, serine/threonine kinase)
- Irs1 (insulin receptor substrate 1)
- Jagn1 (jagunal vesicle mediated transporter 1)
- Nmur1 (neuromedin U receptor 1)
- Mtnr1a (melatonin receptor 1A)
- Vsnl1 (visinin-like 1)
- Rptor (regulatory associated protein of MTOR, complex 1)
- Nos1 (nitric oxide synthase 1, neuronal)
- Hadh (hydroxyacyl-Coenzyme A dehydrogenase)
- Klf7 (Kruppel-like transcription factor 7 (ubiquitous))
- Kcnq1 (potassium voltage-gated channel, subfamily Q, member 1)
- Ptpn11 (protein tyrosine phosphatase, non-receptor type 11)
- Ppp3ca (protein phosphatase 3, catalytic subunit, alpha isoform)
- Mup2 (major urinary protein 2)
- Kcnj11 (potassium inwardly rectifying channel, subfamily J, member 11)
- Srebf1 (sterol regulatory element binding transcription factor 1)
- Rest (RE1-silencing transcription factor)
- Psmd9 (proteasome (prosome, macropain) 26S subunit, non-ATPase, 9)
- Mtnr1b (melatonin receptor 1B)
- Pde8b (phosphodiesterase 8B)
- Sytl4 (synaptotagmin-like 4)
- Ptger3 (prostaglandin E receptor 3 (subtype EP3))
- Sirt4 (sirtuin 4)
- Eny2 (ENY2 transcription and export complex 2 subunit)
- Kcnj6 (potassium inwardly-rectifying channel, subfamily J, member 6)
- Hmgcr (3-hydroxy-3-methylglutaryl-Coenzyme A reductase)
- Foxo1 (forkhead box O1)
- Gnaz (guanine nucleotide binding protein, alpha z subunit)
- Mup3 (major urinary protein 3)
- Abcc8 (ATP-binding cassette, sub-family C member 8)
- Stxbp5l (syntaxin binding protein 5-like)
- Inhbb (inhibin beta-B)
- Ghsr (growth hormone secretagogue receptor)
- Mup11 (major urinary protein 11)
- Adra2a (adrenergic receptor, alpha 2a)
- Mup5 (major urinary protein 5)
- Kcnb1 (potassium voltage gated channel, Shab-related subfamily, member 1)
- Srrm3 (serine/arginine repetitive matrix 3)
- Map4k4 (mitogen-activated protein kinase kinase kinase kinase 4)
- Drd2 (dopamine receptor D2)
- Fkbp1b (FK506 binding protein 1b)
- Ccn3 (cellular communication network factor 3)
- Ghrl (ghrelin)
- Prkn (parkin RBR E3 ubiquitin protein ligase)
- Pfkl (phosphofructokinase, liver, B-type)
- Tbc1d1 (TBC1 domain family, member 1)
- Uts2 (urotensin 2)
- Hdac1 (histone deacetylase 1)
- Pde1c (phosphodiesterase 1C)
- Nmu (neuromedin U)
- Gnao1 (guanine nucleotide binding protein, alpha O)
- Midn (midnolin)
- Npff (neuropeptide FF-amide peptide precursor)
- Acvr1c (activin A receptor, type IC)
- Epha5 (Eph receptor A5)
- Ucp2 (uncoupling protein 2 (mitochondrial, proton carrier))
- Ndufaf2 (NADH:ubiquinone oxidoreductase complex assembly factor 2)
- Chga (chromogranin A)
- Pde4c (phosphodiesterase 4C, cAMP specific)
- Mup4 (major urinary protein 4)

Gene list: GOBP_NEGATIVE_REGULATION_OF_INSULIN_SECRETION
negative regulation of insulin secretion
Exact source: GO:0046676
